# Formyltetrahydroformate biosynthesis

Organism: Rattus norvegicus
Source: PANTHER Pathway, Enrichment Map gene sets
Note: members projected from human orthologs

Genes (5):
Tyms, Mtr, Dhfr, Mthfd2, Mthfd1l

Identifier: P02743
